# ONALESPIB

Organism: Homo sapiens
Source: DGIdb

Targets (4):
- HSP90AB1 (heat shock protein 90 alpha family class B member 1): inhibitor; ChEMBL, TdgClinicalTrial
- ALK (ALK receptor tyrosine kinase): JAX-CKB
- BCL6 (BCL6 transcription repressor): CGI
- HSP90AA1 (heat shock protein 90 alpha family class A member 1): inhibitor; CancerCommons, ChEMBL, TTD, TdgClinicalTrial
